GO term: vascular endothelial growth factor receptor-3 signaling pathway
Species: Mus musculus
Database: Gene Ontology annotations
Description: The series of molecular signals initiated by a ligand binding to a vascular endothelial growth factor receptor-3 (VEGFR-3) on the surface of a target cell, and ending with the regulation of a downstream cellular process, e.g. transcription.
Identifier: GO:0036325
Synonyms: FLT4 signaling pathway; VEGFR-3 signaling pathway; VEGFR3 signaling pathway
Parent terms: is a vascular endothelial growth factor receptor signaling pathway
Aspect: biological process
Evidence codes: IEA electronic annotation; IMP mutant phenotype

Genes annotated directly (1):
- Clec14a (C-type lectin domain family 14, member a): acts upstream of or within positive effect, IMP (occurs in endothelial cell) PMID:27991863 | involved in, IEA
